Organism: Homo sapiens
Source: GenCC gene-disease validity submissions

Genes (1):
- GPR68 (G protein-coupled receptor 68): limited (autosomal recessive, Ambry Genetics); strong (autosomal recessive, Labcorp Genetics (formerly Invitae)) PMID:12955148 PMID:27693231; strong (autosomal recessive, PanelApp Australia) PMID:27693231 PMID:32279993

Disease: amelogenesis imperfecta, hypomaturation type, IIa6
Identifier: MONDO:0014971
